Organism: Caenorhabditis elegans
Source: Gene Ontology annotations
Aspect: cellular component
Evidence codes: IBA biological aspect of ancestor; IDA direct assay; IEA electronic annotation; ISS sequence or structural similarity

Genes annotated directly (18):
- afd-1 (Afadin;FHA domain-containing protein;PDZ domain-containing protein): located in, IEA
- ajm-1: located in, IDA PMID:19798448
- clc-1 (Claudin): located in, IDA PMID:12814550
- csk-1 (Serine-threonine/tyrosine-protein kinase catalytic domain-containing protein;Tyrosine-protein kinase csk-1): located in, IDA PMID:19210548
- frk-1 (Fer-related kinase 1): located in, IDA PMID:15958510
- hmr-1 (Cadherin-related hmr-1): located in, IEA
- let-23 (Receptor tyrosine-protein kinase let-23;receptor protein-tyrosine kinase): located in, IDA PMID:8612272
- lin-7 (Protein lin-7 homolog): is active in, IBA | located in, IDA PMID:8612272
- ltd-1 (Lim and transglutaminase domain protein ltd-1): located in, IDA PMID:12204272
- mapk-15 (Mitogen-activated protein kinase 15): located in, IDA PMID:29021280
- spv-1 (F-BAR domain-containing protein;Spermathecal Physiology Variant): is active in, IDA PMID:26578656
- toca-1 (Transducer of Cdc42-dependent actin assembly protein 1 homolog): located in, IDA PMID:19798448; IEA
- toca-2 (Transducer of Cdc42-dependent actin assembly protein 2 homolog): located in, IDA PMID:19798448; IEA
- unc-1 (Band 7 domain-containing protein;Protein unc-1): located in, IDA PMID:17658257
- unc-7 (Innexin;Innexin unc-7): located in, IDA PMID:21489288
- unc-9 (Innexin;Innexin unc-9): located in, IDA PMID:17658257
- vab-19 (ANK_REP_REGION domain-containing protein): located in, IDA PMID:21572423
- yap-1 (Yes-associated protein homolog 1): located in, ISS

Genes annotated directly: is active in, IBA (14):
frm-7, syg-1, magu-3, cdh-4, lin-2, frm-1, pxl-1, syg-2, vab-9, igcm-2, pin-2, magu-1, igcm-1, unc-97

Further genes annotated to more specific terms (76):
inx-20, inx-9, ifc-2, lon-1, tbg-1, apr-1, nmy-1, inx-11, inx-8, cdh-1, hmp-2, mel-11, dec-7, picc-1, magi-1, vha-17, fmi-1, par-6, zoo-1, aff-1, egl-8, inx-16, inx-3, inx-15, erm-1,
cdh-7, gip-2, exc-4, sorb-1, noca-1, nlr-1, par-3, ptc-3, nfm-1, eff-1, ptp-3, pac-1, frm-3, inx-14, hmp-1, wrm-1, inx-21, igcm-3, itx-1, srgp-1, inx-6, deb-1, cdh-5, inx-12, bar-1,
jac-1, ZK1321.4, kin-20, eat-5, ape-1, inx-13, let-502, C26D10.7, cdh-8, pat-4, inx-2, dlg-1, inx-17, che-7, pix-1, inx-22, frm-2, alp-1, inx-19, magu-2, cdh-12, inx-5, inx-10, F59C12.3, inx-7,
inx-18

GO term: cell-cell junction
A cell junction that forms a connection between two or more cells of an organism; excludes direct cytoplasmic intercellular bridges, such as ring canals in insects.
Identifier: GO:0005911
Synonyms: intercellular junction
Parent terms: is a anchoring junction
Child terms with annotated genes: adherens junction (50); gap junction (26); desmosome (1); apical junction complex (11); cell-cell contact zone (4); tight junction (4)
